Organism: Bos taurus
Source: Gene Ontology annotations
Aspect: biological process
Evidence codes: IBA biological aspect of ancestor; IEA electronic annotation

Genes annotated directly (2):
- SCN1B (sodium voltage-gated channel beta subunit 1): involved in, IBA
- SCN3B (sodium voltage-gated channel beta subunit 3): involved in, IBA; IEA

Genes annotated directly: involved in, IEA (18):
- KCNA5 (potassium voltage-gated channel subfamily A member 5)
- SCN5A (sodium voltage-gated channel alpha subunit 5)
- ANK2 (ankyrin 2)
- AKAP9 (A-kinase anchoring protein 9)
- KCNJ5 (potassium inwardly rectifying channel subfamily J member 5)
- TRPM4 (transient receptor potential cation channel subfamily M member 4)
- ACE (angiotensin I converting enzyme)
- CACNA2D1 (calcium voltage-gated channel auxiliary subunit alpha2delta 1)
- HCN4 (hyperpolarization activated cyclic nucleotide gated potassium channel 4)
- SCN2B (sodium voltage-gated channel beta subunit 2)
- CTNNA3 (catenin alpha 3)
- DSP (desmoplakin)
- SCN4B (sodium voltage-gated channel beta subunit 4)
- KCNJ2 (potassium inwardly rectifying channel subfamily J member 2)
- JUP (junction plakoglobin)
- KCNQ1 (potassium voltage-gated channel subfamily Q member 1)
- DSC2 (desmocollin 2)
- SRC (SRC proto-oncogene, non-receptor tyrosine kinase)

GO term: regulation of heart rate by cardiac conduction
A cardiac conduction process that modulates the frequency or rate of heart contraction.
Identifier: GO:0086091
Parent terms: is a regulation of heart rate; is a cardiac conduction
